Organism: Mus musculus
Source: miEAA, MirGeneDB node family precursor

microRNAs (6):
- mmu-mir-129-1
- mmu-mir-129-2
- mmu-mir-135a-1
- mmu-mir-135a-2
- mmu-mir-135b
- mmu-mir-217

microRNA set: Chordata
